Disease: isolated growth hormone deficiency, type 5
Species: Homo sapiens
Database: GenCC gene-disease validity submissions
Identifier: MONDO:0032569

Genes (1):
- RNPC3 (RNA binding region (RNP1, RRM) containing 3): moderate (autosomal recessive, Ambry Genetics); strong (autosomal recessive, Labcorp Genetics (formerly Invitae)) PMID:24480542 PMID:29255062; definitive (autosomal recessive, G2P) PMID:24480542 PMID:29866761; strong (autosomal recessive, PanelApp Australia) PMID:29866761 PMID:32462814
